Achromatopsia
Homo sapiens, Harmonizome dataset DisGeNET Gene-Disease Associations

A color blindness that is characterized by a congenital color vision disorder, the inability to perceive color and to achieve satisfactory visual acuity at high light levels has_material_basis_in autosomal recessive inheritance. (Human Disease Ontology, DOID_13911)

Link: https://www.disgenet.org/browser/0/1/0/C1841721
Set type: disease
Association: gene-disease associations curated from genetic association studies
Measurement: genetic association by data aggregation from genome-wide association and other genetic association studies

Genes (29):
- ATF6 (activating transcription factor 6)
- CABP4 (calcium binding protein 4)
- CACNA1F (calcium voltage-gated channel subunit alpha1 F)
- CC2D2A (coiled-coil and C2 domain containing 2A)
- CNGA3 (cyclic nucleotide gated channel subunit alpha 3)
- CNGB3 (cyclic nucleotide gated channel subunit beta 3)
- CNNM4 (cyclin and CBS domain divalent metal cation transport mediator 4)
- CNTF (ciliary neurotrophic factor)
- COASY (Coenzyme A synthase)
- COL11A1 (collagen type XI alpha 1 chain)
- CRB1 (crumbs cell polarity complex component 1)
- FRMD7 (FERM domain containing 7)
- GNAT2 (G protein subunit alpha transducin 2)
- HBB (hemoglobin subunit beta)
- NBAS (NBAS subunit of NRZ tethering complex)
- NOC2L (NOC2 like nucleolar associated transcriptional repressor)
- NR2E3 (nuclear receptor subfamily 2 group E member 3)
- NYX (nyctalopin)
- OPN1LW (opsin 1, long wave sensitive)
- OPN1MW (opsin 1, medium wave sensitive)
- OPN1SW (opsin 1, short wave sensitive)
- PAX6 (paired box 6)
- PDE6C (phosphodiesterase 6C)
- PDE6H (phosphodiesterase 6H)
- PLXNA2 (plexin A2)
- POC1B (POC1 centriolar protein B)
- RHO (rhodopsin)
- RPGR (retinitis pigmentosa GTPase regulator)
- STS (steroid sulfatase)
